# PHARC syndrome

Organism: Homo sapiens
Source: Alliance of Genome Resources disease annotations
Evidence codes: IAGP association of genotype and phenotype; IEA electronic annotation

A syndrome that is characterized by polyneuropathy, hearing loss, cerebellar ataxia, retinitis pigmentosa and early-onset cataract.

Associated genes (1):
- ABHD12 (abhydrolase domain containing 12, lysophospholipase): implicated via orthology, IEA based on Abhd12 (Mmu), abhd12 (Dre) | implicated, IAGP

Identifier: DOID:0080181
Synonyms: ABHD12-RELATED CONDITION; ABHD12-RELATED DISORDERS; PHARC; polyneuropathy, hearing loss, ataxia, retinitis pigmentosa, and cataract; polyneuropathy, hearing loss, ataxia, retinitis pigmentosa and cataract (PHARC); polyneyropathy, hearing loss, ataxia, retinitis pigmentosa, and cataract
Parent terms: is a autosomal recessive disease; is a retinitis pigmentosa; is a polyneuropathy; is a syndrome; is a cataract; is a Ataxia
